Organism: Homo sapiens
Source: Orphanet rare diseases and associated genes

Associated genes (5):
- EIF2B5 (eukaryotic translation initiation factor 2B subunit epsilon): disease-causing germline mutation(s), PMID:20301435
- EIF2B4 (eukaryotic translation initiation factor 2B subunit delta): disease-causing germline mutation(s), PMID:20301435
- EIF2B2 (eukaryotic translation initiation factor 2B subunit beta): disease-causing germline mutation(s), PMID:20301435
- EIF2B1 (eukaryotic translation initiation factor 2B subunit alpha): disease-causing germline mutation(s), PMID:20301435
- EIF2B3 (eukaryotic translation initiation factor 2B subunit gamma): disease-causing germline mutation(s), PMID:20301435

Disease: Late infantile CACH syndrome
Identifier: ORPHA:157716
Parent terms: is a CACH syndrome
